# positive regulation of Fc receptor mediated stimulatory signaling pathway

Organism: Canis lupus familiaris
Source: Gene Ontology annotations
Aspect: biological process
Evidence codes: IEA electronic annotation

Any process that increases the rate, frequency or extent of the Fc receptor mediated stimulatory signaling pathway.

Genes annotated directly (1):
- PTPRC (protein tyrosine phosphatase receptor type C): involved in, IEA

Further genes annotated to more specific terms (1):
APPL2

Identifier: GO:0060369
Synonyms: positive regulation of Fc receptor mediated stimulatory signalling pathway
Parent terms: is a positive regulation of signal transduction; is a positive regulation of immune response; is a regulation of Fc receptor mediated stimulatory signaling pathway
Regulates: positively regulates Fc receptor mediated stimulatory signaling pathway
Child terms with annotated genes: positive regulation of Fc-gamma receptor signaling pathway involved in phagocytosis (1)
